TG(20:1(11Z)/14:0/20:5(5Z,8Z,11Z,14Z,17Z))
Homo sapiens, Harmonizome dataset HMDB Metabolites of Enzymes

Link: http://www.hmdb.ca/metabolites/HMDB50315
Set type: metabolite
Association: protein-metabolite associations by manual literature curation
Measurement: association by literature curation

Genes (34):
APOA1 APOA4 APOA5 APOB APOC3 APOE CD36 CEL CES1 CETP CPT1A CPT1B CPT2 DGAT1 DGAT2 LIPA LIPC LIPE LIPF LIPG LPL MGLL MOGAT1 MOGAT2 MOGAT3
MTTP P4HB PLB1 PNLIP PNLIPRP1 PNLIPRP2 PNPLA3 PNPLA4 SLC27A1
